Gene set: TG(20:3(5Z,8Z,11Z)/20:4(5Z,8Z,11Z,14Z)/20:3(5Z,8Z,11Z))
Species: Homo sapiens
Database: Harmonizome dataset HMDB Metabolites of Enzymes
Link: http://www.hmdb.ca/metabolites/HMDB51211
Set type: metabolite
Association: protein-metabolite associations by manual literature curation
Measurement: association by literature curation

Genes (34):
- APOA1 (apolipoprotein A1)
- APOA4 (apolipoprotein A4)
- APOA5 (apolipoprotein A5)
- APOB (apolipoprotein B)
- APOC3 (apolipoprotein C3)
- APOE (apolipoprotein E)
- CD36 (CD36 molecule (CD36 blood group))
- CEL (carboxyl ester lipase)
- CES1 (carboxylesterase 1)
- CETP (cholesteryl ester transfer protein)
- CPT1A (carnitine palmitoyltransferase 1A)
- CPT1B (carnitine palmitoyltransferase 1B)
- CPT2 (carnitine palmitoyltransferase 2)
- DGAT1 (diacylglycerol O-acyltransferase 1)
- DGAT2 (diacylglycerol O-acyltransferase 2)
- LIPA (lipase A, lysosomal acid type)
- LIPC (lipase C, hepatic type)
- LIPE (lipase E, hormone sensitive type)
- LIPF (lipase F, gastric type)
- LIPG (lipase G, endothelial type)
- LPL (lipoprotein lipase)
- MGLL (monoglyceride lipase)
- MOGAT1 (monoacylglycerol O-acyltransferase 1)
- MOGAT2 (monoacylglycerol O-acyltransferase 2)
- MOGAT3 (monoacylglycerol O-acyltransferase 3)
- MTTP (microsomal triglyceride transfer protein)
- P4HB (prolyl 4-hydroxylase subunit beta)
- PLB1 (phospholipase B1)
- PNLIP (pancreatic lipase)
- PNLIPRP1 (pancreatic lipase related protein 1)
- PNLIPRP2 (pancreatic lipase related protein 2 (gene/pseudogene))
- PNPLA3 (patatin like domain 3, 1-acylglycerol-3-phosphate O-acyltransferase)
- PNPLA4 (patatin like domain 4, phospholipase and triacylglycerol lipase)
- SLC27A1 (solute carrier family 27 member 1)
